Organism: Homo sapiens
Source: Probes & Drugs

Targets (4):
- ECR: biochemical pActivity 6.14
- LDECR-A: biochemical pActivity 5.76
- LDUSP: biochemical pActivity 5.76
- USP: biochemical pActivity 6.14

Compound: MAKISTERONE A
